NAPB (Homo sapiens): relations recorded in curated interaction databases

NAPB interacts with ALOX5AP (IntAct/BioGRID) [PMID 32296183]; APEX1 (BioGRID) [PMID 28986522]; ARL6IP1 (IntAct/BioGRID) [PMID 25416956]; BCAR1 (IntAct) [PMID 28007913]; BET1 (IntAct/BioGRID) [PMID 32296183]; CISD2 (IntAct/BioGRID) [PMID 32296183]; CLEC10A (IntAct/BioGRID) [PMID 32296183]; CREB3L1 (IntAct/BioGRID) [PMID 32296183]; CTBP2 (BioGRID) [PMID 30585266]; DGAT2L6 (IntAct/BioGRID) [PMID 32296183]; DGUOK (IntAct/BioGRID) [PMID 26186194, 28514442, 33961781]; DNAAF2 (IntAct/BioGRID) [PMID 26186194, 28514442, 33961781]; DSCAM (IntAct) [PMID 35914814]; ELAVL1 (BioGRID) [PMID 19322201]; FAM209A (IntAct/BioGRID) [PMID 32296183]; GJB5 (IntAct/BioGRID) [PMID 32296183]; GPM6A (BioGRID) [PMID 33961781]; HAX1 (IntAct/BioGRID) [PMID 26186194, 28514442, 33961781]; HSD17B13 (IntAct/BioGRID) [PMID 32296183]; HTT (IntAct) [PMID 17500595]; KCNN3 (IntAct/BioGRID) [PMID 32296183]; LEUTX (IntAct/BioGRID) [PMID 32296183]; MAPT (IntAct) [PMID 32812023, 35063084]; NAPA (BioGRID/HPRD) [PMID 9697855, 33961781, 35271311]; NAPG (BioGRID) [PMID 33961781].
NAPB interacts with NSF (HPRD) [PMID 9697855]; NUFIP1 (IntAct/BioGRID) [PMID 26186194, 28514442, 33961781]; PLEKHO1 (IntAct/BioGRID) [PMID 32296183]; SDCBP (IntAct/BioGRID) [PMID 32296183]; SIGLEC5 (IntAct/BioGRID) [PMID 32296183]; SNAP23 (IntAct/BioGRID) [PMID 25416956]; SNAP25 (HPRD) [PMID 9817754]; SNAP29 (IntAct/BioGRID) [PMID 32296183]; STX12 (IntAct/BioGRID/HPRD) [PMID 9817754, 26186194, 28514442, 33961781]; STX16 (IntAct/BioGRID) [PMID 25416956, 32296183]; STX19 (IntAct/BioGRID) [PMID 32296183]; STX1A (IntAct/BioGRID/HPRD) [PMID 9697855, 24722188, 32296183]; STX1B (IntAct/BioGRID) [PMID 32296183]; STX2 (IntAct/BioGRID) [PMID 32296183]; STX3 (IntAct/BioGRID) [PMID 25416956, 29892012, 31515488, 32296183]; STX4 (IntAct/BioGRID) [PMID 25416956, 32296183]; STX5 (IntAct/BioGRID) [PMID 25416956, 32296183]; STX6 (IntAct/BioGRID) [PMID 21516116, 25416956, 33961781]; STX7 (BioGRID) [PMID 33961781]; SYT1 (IntAct/BioGRID) [PMID 32296183]; SYT2 (IntAct/BioGRID) [PMID 32296183]; TAF1B (IntAct/BioGRID) [PMID 21988832]; TFEC (IntAct/BioGRID) [PMID 25416956]; TMEM139 (IntAct/BioGRID) [PMID 32296183]; VAMP2 (HPRD) [PMID 9817754].
NAPB interacts with VAMP3 (HPRD) [PMID 9817754]; VAMP4 (IntAct/BioGRID) [PMID 28514442, 33961781]; VAMP5 (BioGRID) [PMID 33961781].
NAPB is in a complex with SNAP25 (CORUM) [PMID 9817754]; STX12 (CORUM) [PMID 9817754]; VAMP2 (CORUM) [PMID 9817754]; VAMP3 (CORUM) [PMID 9817754].